Organism: Homo sapiens
Source: Harmonizome dataset GO Biological Process Annotations
Set type: biological process
Association: gene-biological process associations from curated gene annotations
Measurement: association by literature curation

Genes (10):
AVP IL6 HCRT AVPR1A AGT CARTPT IFNG GLRA1 TNR ITGA2

Gene set: regulation of transmission of nerve impulse
Any process that modulates the frequency, rate or extent of transmission of a nerve impulse, the sequential electrochemical polarization and depolarization that travels across the membrane of a neuron in response to stimulation. (Gene Ontology, GO_0051969)
Link: http://amigo.geneontology.org/amigo/term/GO:0051969
